GO term: acid-amino acid ligase activity
Species: Saccharomyces cerevisiae S288C
Database: Gene Ontology annotations
Description: Catalysis of the ligation of an acid to an amino acid via a carbon-nitrogen bond, with the concomitant hydrolysis of the diphosphate bond in ATP or a similar triphosphate.
Identifier: GO:0016881
Synonyms: peptide synthase activity
Parent terms: is a ligase activity, forming carbon-nitrogen bonds
Child terms with annotated genes: tetrahydrofolylpolyglutamate synthase activity (3); glutamate-cysteine ligase activity (1); glutathione synthase activity (1); pantoate-beta-alanine ligase activity (1); phosphopantothenate--cysteine ligase activity (1); phosphoribosylaminoimidazolesuccinocarboxamide synthase activity (1); tubulin-tyrosine ligase activity (1); dihydrofolate synthase activity (2)
Aspect: molecular function
Evidence codes: IEA electronic annotation; ISS sequence or structural similarity

Genes annotated directly (3):
- RMA1 (putative tetrahydrofolate synthase): enables, IEA; ISS PMID:10799479
- MET7 (tetrahydrofolate synthase): enables, IEA
- FOL3 (dihydrofolate synthase): enables, IEA

Further genes annotated to more specific terms (6):
- ADE1 (phosphoribosylaminoimidazolesuccinocarboxamide synthase)
- PBY1 (putative tubulin tyrosine ligase)
- GSH2 (glutathione synthase)
- PAN6 (pantoate--beta-alanine ligase PAN6)
- GSH1 (glutamate--cysteine ligase)
- CAB2 (phosphopantothenate--cysteine ligase CAB2)
